Organism: Homo sapiens
Source: Enrichr library Rummagene signatures
Set type: gene sets mined from supplementary tables of open-access papers
Resource: https://rummagene.com/

Labelled up (148):
- RASL12 (RAS like family 12)
- AKR1C3 (aldo-keto reductase family 1 member C3)
- CELF3 (CUGBP Elav-like family member 3)
- CDH6 (cadherin 6)
- ST18 (ST18 C2H2C-type zinc finger transcription factor)
- RRBP1 (ribosome binding protein 1)
- GYPC (glycophorin C (Gerbich blood group))
- RHOB (ras homolog family member B)
- SPP1 (secreted phosphoprotein 1)
- CYP26A1 (cytochrome P450 family 26 subfamily A member 1)
- CEBPD (CCAAT enhancer binding protein delta)
- MSTN (myostatin)
- HOXA2 (homeobox A2)
- CRABP2 (cellular retinoic acid binding protein 2)
- ENC1 (ectodermal-neural cortex 1)
- COL1A2 (collagen type I alpha 2 chain)
- SOX10 (SRY-box transcription factor 10)
- NEFM (neurofilament medium chain)
- NFASC (neurofascin)
- LUM (lumican)
- CHGA (chromogranin A)
- NRP2 (neuropilin 2)
- ANXA1 (annexin A1)
- LPAR6 (lysophosphatidic acid receptor 6)
- PCDH8 (protocadherin 8)
- GSN (gelsolin)
- DNAJC1 (DnaJ heat shock protein family (Hsp40) member C1)
- ARL6IP5 (ARF like GTPase 6 interacting protein 5)
- SORBS1 (sorbin and SH3 domain containing 1)
- GRN (granulin precursor)
- PITX2 (paired like homeodomain 2)
- DCX (doublecortin)
- ITGA4 (integrin subunit alpha 4)
- PDGFRA (platelet derived growth factor receptor alpha)
- NNAT (neuronatin)
- TRIL (TLR4 interactor with leucine rich repeats)
- SCRG1 (stimulator of chondrogenesis 1)
- ZEB2 (zinc finger E-box binding homeobox 2)
- TMEM204 (transmembrane protein 204)
- PHOX2B (paired like homeobox 2B)
- STRA6 (signaling receptor and transporter of retinol STRA6)
- S100A11 (S100 calcium binding protein A11)
- LDLRAP1 (low density lipoprotein receptor adaptor protein 1)
- QPRT (quinolinate phosphoribosyltransferase)
- KCNN2 (potassium calcium-activated channel subfamily N member 2)
- EEF1A2 (eukaryotic translation elongation factor 1 alpha 2)
- GNRH1 (gonadotropin releasing hormone 1)
- L1CAM (L1 cell adhesion molecule)
- HOXB2 (homeobox B2)
- SERPINB9 (serpin family B member 9)
- CDH1 (cadherin 1)
- S100A10 (S100 calcium binding protein A10)
- AP1S2 (adaptor related protein complex 1 subunit sigma 2)
- MOXD1 (monooxygenase DBH like 1)
- POSTN (periostin)
- COL3A1 (collagen type III alpha 1 chain)
- LAMB1 (laminin subunit beta 1)
- ST7 (suppression of tumorigenicity 7)
- TGFBI (transforming growth factor beta induced)
- TNNC2 (troponin C2, fast skeletal type)
- PODXL (podocalyxin like)
- DCN (decorin)
- SEMA3C (semaphorin 3C)
- LRRN3 (leucine rich repeat neuronal 3)
- RUNX1T1 (RUNX1 partner transcriptional co-repressor 1)
- PAX3 (paired box 3)
- SLN (sarcolipin)
- COBLL1 (cordon-bleu WH2 repeat protein like 1)
- ZCCHC24 (zinc finger CCHC-type containing 24)
- NR2F2 (nuclear receptor subfamily 2 group F member 2)
- NAGK (N-acetylglucosamine kinase)
- ROR1 (ROR family WNT receptor 1)
- ELK3 (ETS transcription factor ELK3)
- TRIM62 (tripartite motif containing 62)
- BMP5 (bone morphogenetic protein 5)
- KLHL41 (kelch like family member 41)
- AKR1C4 (aldo-keto reductase family 1 member C4)
- ADGRG6 (adhesion G protein-coupled receptor G6)
- INA (internexin neuronal intermediate filament protein alpha)
- NRIP1 (nuclear receptor interacting protein 1)
- SNAP25 (synaptosome associated protein 25)
- COL14A1 (collagen type XIV alpha 1 chain)
- NR2F1 (nuclear receptor subfamily 2 group F member 1)
- DPYD (dihydropyrimidine dehydrogenase)
- POU4F1 (POU class 4 homeobox 1)
- ERBB3 (erb-b2 receptor tyrosine kinase 3)
- STMN2 (stathmin 2)
- NEFL (neurofilament light chain)
- TAGLN3 (transgelin 3)
- HAPLN1 (hyaluronan and proteoglycan link protein 1)
- HMGA1 (high mobility group AT-hook 1)
- MNDA (myeloid cell nuclear differentiation antigen)
- MEF2C (myocyte enhancer factor 2C)
- ARHGDIA (Rho GDP dissociation inhibitor alpha)
- TFAP2A (transcription factor AP-2 alpha)
- NRXN1 (neurexin 1)
- FAM89B (family with sequence similarity 89 member B)
- TFAP2B (transcription factor AP-2 beta)
- BGN (biglycan)
- NGFR (nerve growth factor receptor)
- FAP (fibroblast activation protein alpha)
- LZTS1 (leucine zipper tumor suppressor 1)
- EMC1 (ER membrane protein complex subunit 1)
- NMRK1 (nicotinamide riboside kinase 1)
- BCHE (butyrylcholinesterase)
- MITF (melanocyte inducing transcription factor)
- PCBP4 (poly(rC) binding protein 4)
- EDNRA (endothelin receptor type A)
- NHLH1 (nescient helix-loop-helix 1)
- SST (somatostatin)
- GAP43 (growth associated protein 43)
- IGFBP5 (insulin like growth factor binding protein 5)
- CHN2 (chimerin 2)
- NPR3 (natriuretic peptide receptor 3)
- NHLH2 (nescient helix-loop-helix 2)
- AKR1C2 (aldo-keto reductase family 1 member C2)
- CRYZ (crystallin zeta)
- SLIT1 (slit guidance ligand 1)
- PYHIN1 (pyrin and HIN domain family member 1)
- SGCD (sarcoglycan delta)
- LIN28A (lin-28 RNA binding posttranscriptional regulator A)
- ATP1A2 (ATPase Na+/K+ transporting subunit alpha 2)
- MSX1 (msh homeobox 1)
- SH3BGRL3 (SH3 domain binding glutamate rich protein like 3)
- CNR1 (cannabinoid receptor 1)
- PHLDA1 (pleckstrin homology like domain family A member 1)
- SNAI2 (snail family transcriptional repressor 2)
- MDFI (MyoD family inhibitor)
- SHC1 (SHC adaptor protein 1)
- PMP22 (peripheral myelin protein 22)
- DLC1 (DLC1 Rho GTPase activating protein)
- CDH19 (cadherin 19)
- SCG3 (secretogranin III)
- ALCAM (activated leukocyte cell adhesion molecule)
- L1TD1 (LINE1 type transposase domain containing 1)
- COMMD9 (COMM domain containing 9)
- DACT1 (dishevelled binding antagonist of beta catenin 1)
- CRABP1 (cellular retinoic acid binding protein 1)
- LGALS1 (galectin 1)
- AKR1C1 (aldo-keto reductase family 1 member C1)
- LITAF (lipopolysaccharide induced TNF factor)
- STMN4 (stathmin 4)
- KCNK5 (potassium two pore domain channel subfamily K member 5)
- RBP1 (retinol binding protein 1)
- SLC17A6 (solute carrier family 17 member 6)
- SCN3A (sodium voltage-gated channel alpha subunit 3)
- IGFBP7 (insulin like growth factor binding protein 7)
- FST (follistatin)

Gene set: PMC7672319-mmc2.xlsx-Stemness MSigDB62sel gmx-LEE NEURAL CREST STEM CELL UP
Study: PMC7672319
